Organism: Homo sapiens
Source: Harmonizome dataset COSMIC Cell Line Gene CNV Profiles
Set type: cell line
Association: gene-cell line associations by copy number variation of gene across cell lines
Measurement: copy number variation by microarray

High copy number (9):
IFT74 PLAA CAAP1 TEK LRRC19 REXO6P EQTN LOC100506422 TUSC1

Low copy number (8):
CCDC171, LINC03041, BNC2, PTPRD, OR52N5, LINGO2, ELAVL2, OR52N1

Gene set: IGR-1
